CD83
Homo sapiens, miEAA, miRTarBase mature

microRNAs (4):
- hsa-miR-122-5p
- hsa-miR-192-5p
- hsa-miR-215-5p
- hsa-miR-373-3p
